Organism: Mus musculus
Source: Enrichr
Each entry lists genes associated with a phenotype.

MP:0003543 abnormal vascular endothelial cell differentiation: Tgfb1, Pofut2, Rasip1, Vegfa
MP:0003550 short perineum: Ar, Hoxa10, Gata5, Tac2, Foxp3
MP:0003557 absent vas deferens: Ar, Lamc1, Wnt9b, Pax2
MP:0003558 absent uterus: Lamc1, Kiss1r, Wnt9b, Pax2
MP:0003561 rheumatoid arthritis: Zap70, Tnf, Il6st, Ptpn6
MP:0003582 abnormal ovary development: Psmc3ip, Brip1, Cpeb1, Tmprss6, Rspo1, Mks1
MP:0003584 bifid ureter: Bmp4, Dlg1, Pax2
MP:0003585 large ureter: Bmp5, Ret, Dlg1, Gata2
MP:0003587 ureter obstruction: Ret, Pdgfra, Adamts1, Dym, Slc3a1
MP:0003596 epididymal inflammation: Lhcgr, THUMPD3-AS1, Sytl1, Ido1
MP:0003605 fused kidneys: Foxd1, Spry1, Dact1
MP:0003607 abnormal prostate gland physiology: Cdkn1b, Serpine2, Scrib, Hoxb13, Cyp19a1, Stat5a
MP:0003608 prostate gland inflammation: Slc33a1, Aire, Tmprss2, Htr3a
MP:0003622 ischuria: Neu1, Id2, Myh11
MP:0003624 anuria: Magi2, Nmnat2, Podxl, Ilk, Aga, Mafb
MP:0003627 abnormal leukocyte tethering or rolling: Fut7, Selp, Vim, Icam1, St3gal4
MP:0003630 abnormal urothelium morphology: Scarb2, Sgpl1, Upk2
MP:0003637 cochlear ganglion hypoplasia: Gabrb3, Myo15a, Cdh23, Pcdh15, Hr, Cys1, Pou4f1, Fgf3
MP:0003639 abnormal response to vitamins: Tgif1, Vdr, Lasp1
MP:0003649 decreased heart right ventricle size: Dnah11, Has2, Ift172, Hand2, Flna, Mapk7
MP:0003653 decreased skin turgor: Slc12a1, Enpp1, Kifap3, Kcnj1
MP:0003655 absent pancreas: Tmem248, Rdh10, Sox17, Ptf1a
MP:0003660 chylothorax: Efnb2, Itga9, Elk3
MP:0003661 abnormal locus ceruleus morphology: Phox2a, Prkn, Gbx2, Park7, Ascl1
MP:0003663 abnormal thermosensation: Trpm3, Ntrk1, Trpa1, Trpv3, Trpm8, Tacr1, Btbd9
MP:0003668 abnormal periodontal ligament morphology: Postn, Itga11, CTSV, Nfe2l2
MP:0003671 abnormal eyelid aperture: Prkch, Spns2, Ptk7, Sfn, Ehd1, Kat14
MP:0003684 abnormal inferior olivary complex morphology: Kif2a, Olig3, Rora
MP:0003695 delayed blastocyst hatching from the zona pellucida: Pprc1, Sall4, Hinfp
MP:0003696 abnormal zona pellucida morphology: C1galt1, Fetub, Ybx2, Zp1, Fads2
MP:0003697 absent zona pellucida: Tbpl2, Zp3, Fads2
MP:0003701 elevated level of mitotic sister chromatid exchange: Ranbp2, Fancm, Parp1, Recql, Lig3
MP:0003705 abnormal hypodermis morphology: Efemp2, Gnas, Fbn1
MP:0003707 increased cell nucleus count: Spart, Ttyh1, Cdca8, Aurkb
MP:0003708 binucleate: Fzr1, Daxx, Nek7, Katnb1, Slc4a1, Glrx3
MP:0003726 decreased autoantibody level: Aire, Ifng, Mertk
MP:0003740 fusion of middle ear ossicles: Ednra, Nog, Gbx2, Ank, Isl1
MP:0003756 abnormal hard palate morphology: Lmna, Krt6a, St14, Sostdc1, Gskip, Bmp7
MP:0003763 abnormal thymus physiology: Aire, Lig1, Cdkn1a, Cbx4, Lama2, Esr1, Nfkb2
MP:0003790 absent CD4-positive, alpha beta T cells: Zap70, Cd4, Bcl11a, Itpkb, HLA-DQB1, Zbtb7b, Ciita, Lat

Collection: MGI Mammalian Phenotype 2017
